Organism: Rattus norvegicus
Source: miEAA, miRBase Cluster precursor

microRNAs (2):
- rno-mir-195
- rno-mir-497

microRNA set: chr10 56844977 56845387
